Organism: Mus musculus
Source: miEAA, miRWalk GO mature

microRNAs (1):
mmu-miR-467b-5p

microRNA set: GO0010890 positive regulation of sequestering of triglyceride
